abdominal dorsal multidendritic neuron ddaB
Drosophila melanogaster, Alliance of Genome Resources curated wild-type expression

Larval ddaB neuron with its soma in an abdominal segment. It does not persist into the adult stage (Shimono et al., 2009).

Identifier: FBbt:00002394
Parent terms: is a larval dorsal multidendritic neuron ddaB; is a abdominal dorsal multidendritic neuron

Genes expressed here (1):
- dar1 (dendritic arbor reduction 1): (embryonic stage 13, immunohistochemistry) PMID:21368042
